GO term: mitochondrial tRNA 3'-end processing
Species: Canis lupus familiaris
Database: Gene Ontology annotations
Description: The process in which the 3' end of a pre-tRNA molecule is converted to that of a mature tRNA in the mitochondrion.
Identifier: GO:1990180
Synonyms: tRNA 3' processing in mitochondria; tRNA 3' processing in mitochondrion; tRNA 3'-end processing in mitochondria
Parent terms: is a mitochondrial RNA 3'-end processing; is a tRNA 3'-end processing; is a mitochondrial tRNA processing
Aspect: biological process
Evidence codes: IBA biological aspect of ancestor; IEA electronic annotation

Genes annotated directly (4):
- ELAC2 (elaC ribonuclease Z 2): involved in, IEA
- HSD17B10 (hydroxysteroid 17-beta dehydrogenase 10): involved in, IEA
- TRMT10C (tRNA methyltransferase 10C, mitochondrial RNase P subunit): involved in, IEA
- TRNT1 (tRNA nucleotidyl transferase 1): involved in, IBA; IEA
